Pathway: DAP12 interactions
Species: Rattus norvegicus
Database: Reactome, Enrichment Map gene sets
Identifier: 10185159
Note: members projected from human orthologs

Genes (58):
RT1-M1-4, Klrd1, RT1-M2, RT1-CE14, Tyrobp, Rac1, Vav3, Pik3r2, RT1-M10-ps1, Sirpal1, Vav2, Lcp2, Rt1-ec3, Kir3dl1, Klrk1, RT1-S3, Trem1, Plcg1, Sos1, Fyn, Siglec15, Lat, Klrc1, Lck, RT1-CE1,
AABR07044308.1, Hras, H2-m10.6l, Grap2, Pik3ca, Syk, Btk, RT1-M3-1, Cd300e, Pik3cb, RT1-CE2, ENSRNOG00000064836, Klrc2, Kras, B2m, RT1-A-ps, RT1-O1l1, RT1-CE10, Nras, Trem2, Grb2, RT1-M5, Clec5a, RT1-CE16, RT1-M1-2,
Siglecg, RT1-N3, Shc1, Plcg2, Pik3r1, RT1-M1-5, Cd300lb, RT1-M10-ps5
